Gene list: HP_BILATERAL_COXA_VALGA
Species: Homo sapiens
Database: MSigDB 2026.2.Hs, Human Phenotype Ontology
Description: Bilateral coxa valga. The presence of bilateral coxa valga. [https://orcid.org/0000-0002-0736-9199]
Exact source: HP:0010665

Members (17):
- CCDC47 (coiled-coil domain containing 47)
- COG8 (component of oligomeric golgi complex 8)
- COL9A1 (collagen type IX alpha 1 chain)
- COL9A2 (collagen type IX alpha 2 chain)
- COL9A3 (collagen type IX alpha 3 chain)
- ERCC6 (ERCC excision repair 6, chromatin remodeling factor)
- FEM1B (fem-1 homolog B)
- JPH1 (junctophilin 1)
- LMX1B (LIM homeobox transcription factor 1 beta)
- MAN2B1 (mannosidase alpha class 2B member 1)
- PDE4D (phosphodiesterase 4D)
- RFC4 (replication factor C subunit 4)
- STXBP1 (syntaxin binding protein 1)
- TGFB3 (transforming growth factor beta 3)
- UBE3C (ubiquitin protein ligase E3C)
- UFC1 (ubiquitin-fold modifier conjugating enzyme 1)
- WDR83OS (WD repeat domain 83 opposite strand)
